Organism: Homo sapiens
Source: Harmonizome dataset JASPAR Predicted Human Transcription Factor Targets 2025
Set type: transcription factor
Association: target gene-transcription factor associations predicted using known transcription factor binding site motifs
Measurement: association by computational motif search

Genes (1388):
AKAP17A, H4C15, H3C7, OR4K17, FYCO1, OPN1MW3, ITGA10, OR2L5, KNL1, TAAR8, API5, GLMN, MEF2C, DDI2, OR8H2, PRR20E, ABCB1, FABP9, GABRA1, PMEL, ZFHX4, CANT1, EMB, PCDHB11, EPYC,
COPS2, PMF1-BGLAP, GPR141, ZFAND2B, GRID2, OR4L1, PP2D1, DOT1L, LIPI, HTR3E, PDK4, GOLGA8N, YY2, DUXB, CYLC2, TRIM64, TRAFD1, GSTA5, OR4K14, STATH, TMEM225B, PGAP1, PCDHA10, BUB1B-PAK6, CELF5,
SLC25A46, CD9, PTPRQ, PAPOLG, DMAC1, NEO1, PCDHB15, PCDHA9, OR5T3, CD163L1, OR1A2, COBLL1, DLC1, SLC38A11, AKR1C1, WDR76, MFAP1, FGF12, ETFRF1, DNAI7, KIF2B, OR8U1, CERKL, RGS18, PDE8B,
FAM47E-STBD1, FAABTP, ZMPSTE24, OR4C6, ASB11, NDNF, SLC9A4, TTC39C, SSU72L6, NKAPD1, EYS, FSTL5, CST8, OR8H3, SLCO1B3, MS4A6E, PRXL2A, DEFB130A, RFPL4AL1, RFPL4A, GRIA1, CLCN5, TSPAN19, LRRIQ1, IMMP1L,
PRKG1, HECA, FMO4, TMEM178A, TRPS1, OR9K2, CASP1, TBL1X, GOLGA8T, GOLGA8H, GOLGA8J, TRAPPC3L, DTHD1, TRIM49D2, APOOL, CAPN7, TPBG, VPS72, FCER1A, MIPEP, NPFFR2, GJE1, ADAMTS13, ZRANB1, OR51M1,
GALNTL6, CTIF, DMXL1, ADH7, KRT24, POU2F1, NECAP1, DEFB112, OR4K5, OR52N4, PCDHGB4, SEMA3A, SNRPN, MRPL15, DUSP28, DORIP1, PNPLA8, PCDHGB7, OR10A7, OR5AR1, SNX2, ZNF701, IL31RA, CENPW, OR52B4,
PLEKHG7, THEMIS, UBN2, KRTAP22-2, KNSTRN, MAGEB10, MRNIP, ADAM32, CRISP3, OR11H7, ZFP37, HTR3B, SLC39A13-AS1, GALNT5, DHDH, BTG4, HOATZ, P2RY12, SLC13A1, MACC1, DPYD, PRPF38B, IL20RB, PRRG4, DEFB108B,
PNN, H2BC4, MYRIP, ANGPTL1, ZSCAN5C, BMX, CWC22, ROS1, VN1R5, OR4K15, MROH9, TMPRSS4, TRPC6, OR6F1, CXCL13, MITF, MRPL48, ETNK1, OR4F17, NIPSNAP3A, OR5L1, ZNF705A, FCRLB, PITRM1, SLC15A5,
SAMD9L, GMNN, CD200R1, IL15, ITGAV, ERC2, CPNE2, OR10K1, LRRN3, ACSS3, MS4A1, PAQR3, ASB14, SULT1E1, CHCHD2, SLC25A16, AFF3, CD163, ETFBKMT, ZMAT4, UBA3, RBM33-DT, TAAR9, SMARCAD1, ZNF124,
SPRYD4, MFN1, CRISP2, ZNF235, LIPK, METTL2B, NPVF, CLDN14, NPIPB11, OR5L2, OOSP1, SPRY1, ERCC1, CLDN12, GLYATL3, RRAGB, PRKG2, MSX2, FOXC2, OR10K2, CD200R1L, GMNC, RIPOR1, NEUROD1, NUDCD1,
RBM27, OR2T11, RNASE7, CLEC17A, CACNG8, TRIP4, PCLAF, IQCJ, MS4A3, GARIN4, UNCX, DSCAM, SLC38A9, IFNAR1, ZBED3, CFHR3, CATSPERB, RNASE9, NBPF19, SLC38A1, TRIM6-TRIM34, CEACAM21, OR5I1, RAPGEF3, CYSLTR1,
LEKR1, TRPM8, OR5H6, NKAPL, FAM216A, OR8I2, ZNF536, MAPK6, AGR3, SSU72L5, SPINK14, L3MBTL1, NPIPB12, SPTA1, ELMOD1, ALG10B, HRNR, H2AC11, ENTHD1, ZNF195, DNM3, GZMH, OR9I1, GABRG2, LYRM9,
CLEC2D, ANKUB1, GULP1, ITPRID1, OR2A7, OR51V1, CHGA, TRAK2, SLC5A12, CREB5, LRRC19, MSS51, PLA2G2E, OR52B6, SIDT1, ZNF608, EVI5, COL4A2, CCDC152, GUCY2D, FAM240A, SCARB1, HMSD, GIMD1, RNF133,
MAGED2, GFRA1, STEAP2, CRLF2, VAPB, SCYL2, KLB, DEFB130B, SPC25, TAFA2, ERMP1, PGC, OR7C2, RNF125, SULT1B1, AASDHPPT, OR2L2, OPN5, CNOT10, GLYAT, OR4F15, MYH15, ARHGEF26, SLC26A3, ANKEF1,
PIH1D2, UMPS, PRR23D2, TMEM106A, POSTN, ZNF117, ERV3-1, IMPG1, ASB15, MYH4, THAP5, SGMS2, FUNDC2, PLXNA4, BARHL1, SPDYE8, COL14A1, BPIFC, OSTN, KLRC2, NOX3, SMIM30, KDM2B, TEK, CMC2,
KPNA2, SERF1A, SERF1B, ITFG2, TMEM63B, NR3C1, OR1C1, OR5D3, MDFI, PPP1R12B, OR2B6, MSR1, NMUR2, ALMS1, OR10A4, STARD5, GYS2, OR13D1, ABRACL, TAS2R9, NOX5, HLA-DQB2, RALGPS2, GLRX2, WDCP,
MMP10, OTOL1, THSD4, TRIM39, DKK2, LYG2, EYA4, WASHC4, FIGN, COL28A1, ESM1, ACOT1, OR2J1, CCDC169-SOHLH2, OR52E5, PRAMEF26, TEX50, COL4A6, COL4A5, PIK3C2G, PCDHB8, TBCA, CENPF, GYPE, MAGOHB,
RARS2, ORC3, OR56A4, MRPL54, ATL1, CYP4A22, TNFSF15, SHROOM3, GLIS3, ABCA12, ZNF396, OR6M1, NOL6, OR4K2, ADGRL2, EPGN, ASMT, MMP12, LYZL1, ARHGEF9, VLDLR, UGT2B28, JAK2, RPA4, RFPL4B,
ZNF547, ZNF770, PTPMT1, LGALS3, SPINT4, GASK1A, MCU, UFM1, F13B, UBXN4, VWA5A, CSRP3, SYTL5, PIGT, MPP2, OR6C6, COX7A2, OR4Q3, SRY, FSHB, ACSM3, TARP, DDX60L, SPAG5, AGAP4,
MAPK4, CCDC81, FPGT-TNNI3K, MYH10, RASSF9, TNIP3, GCG, OR8D2, SACK1B, CALCRL, KCNRG, ANGPT2, DAPK1, SLC11A2, OR1Q1, CCDC91, ZNF17, TUBGCP5, DUXA, DMTF1, KRTAP10-11, NOSTRIN, SLC43A3, BRMS1L, SLC60A1,
ABCG1, HEPACAM2, IL2, FCRL5, POLG2, TRIM15, TASOR2, FRK, OR5D18, IL5, HAO2, CNGA3, MNDA, ABLIM3, SULF1, NFKBIZ, RPL38, INTS6L, NDRG1, GPR82, HABP2, MRPS33, SLC39A12, INO80C, C4BPA,
KLRK1, SLC7A13, CYLC1, OR5AS1, NT5C1B-RDH14, OR4A5, DACT1, ZC3H12D, FAM3C, CCNC, SENP8, RAB9B, SCAF1, GNAT3, POLR3G, KGD4, BABAM2, GXYLT2, GNG11, VANGL2, LPAR4, MSRB3, CSDE1, RBL1, PEX7,
SCO1, WFDC10A, SUGCT, TNFAIP3, MPV17L, ASB4, PPFIBP1, DEFB105B, CLEC3B, TSPAN32, DMAP1, MALRD1, GALNT17, DLX1, GOLGA1, CDKL4, STARD3NL, OR2AP1, GPA33, TUSC3, CR2, NDUFA8, MAPRE2, CRYAB, AGBL5,
TUT7, BRINP2, REXO2, HSD17B2, CPA5, ZBBX, SAP30BP, RECQL5, CALHM6, GSTA2, BCAS2, GABRR2, ADAM20, GIMAP2, CCNG1, OR2AE1, CTLA4, ERCC6L, PCDHB14, RXFP2, TBR1, OR1L3, OR5V1, NR2F2, RFTN2,
BCS1L, TAS2R39, CLPSL1, FRMPD4, FNDC7, OR6Y1, APBB1IP, DEFB114, PTP4A1, CMKLR2, PSMC2, SPAG6, OR5M11, TMEM176B, CRNKL1, CXXC4, MCM3AP, MIURF, SLC31A2, QSER1, KRTAP4-8, DSPP, PM20D2, DBF4B, RHOH,
MRO, ARHGEF10L, MPZL3, METTL2A, NAALAD2, SLC35G1, RBP3, GSTA1, SERPINI2, SMPD2, OR8B3, OR10G8, FAM171B, COMMD4, NAPG, PALMD, DYNC2H1, FUBP3, PAMR1, AMTN, GRAMD2B, ITGBL1, TRIM22, GJA10, PLEKHA6,
OR8B8, NAT9, SLC38A12, OR14J1, PCGF6, TRPA1, FEZ2, MYO1A, KCNMB3, PCDHGA12, SFTA2, SNX12, KCNJ2, MUC15, TRPC1, NDEL1, C6orf89, CNTNAP2, GJA8, PROSER1, MYOM2, UFL1, MYCN, RBMX, IGSF6,
IL22RA2, SORBS3, QPCT, DSG4, FAM177B, IFI16, ZNF484, WDR36, GHRHR, RNF20, RPS8, PGAP4, SELENOK, FANCC, CLK4, SCN3A, DPH6, ARPP21, FFAR4, SMR3A, GGA1, TPX2, DUSP12, H4C7, DCN,
THSD1, BPIFB4, CAMK2B, LEFTY1, PDE6C, LY6G6F, STRADB, REPIN1, CASQ2, TCEAL2, TBX5, ABCB5, ZBTB8A, BLID, LYRM7, ZNF737, TRNAU1AP, VHL, PI3, KBTBD2, UBAP1L, GPR183, A1CF, OR2G3, CUTC,
MTFP1, OR4K13, FAM50B, LARP1B, KRT20, ERI1, SUPT20H, OMD, TMEM218, SPATA13, OR2L3, AP5M1, BMPER, RNF222, PCDHA6, LY6S-AS1, DRC8, RPAIN, PPP1R3A, OR8J3, ITM2B, HECTD2, ZNF410, PLAC1, SLC18A1,
PSMA4, KRTAP4-9, PRPF39, ILDR2, KRT222, MAEL, CXCL11, HNRNPA1L2, CLCN3, THYN1, ITGA2, FSIP2, RASAL2, SERPINB4, OR56B2, ALDH1B1, PCYOX1, PCDHA3, LRIT3, TAAR2, LDHB, NFAT5, FLG2, CD101, IDO2,
TOR1AIP1, HIKESHI, MAP3K19, KLHL41, IFNE, PPIG, TRIM51, B3GNT5, DNPEP, SEC23B, BICRAL, HOXA4, NNT, HLA-DMB, SMU1, NEBL, GRWD1, PCDHGB3, TSLIG3B, OR5T1, OR1B1, EIF4EBP2, OR51F1, PRB4, STK16,
GLB1L, OR4Q2, PRSS56, DLAT, MYOT, P2RY13, OR9H1, PRAMEF12, ALAS2, KMO, KL, TIPARP, KBTBD11, RPS7, XPOT, FABP2, CLEC1B, OR7A5, TGFB1I1, DEFB107B, SNRNP48, BCAS4, NUP133, GTPBP1, PCDHA4,
OR7C1, FBXO45, DEFB110, MYPN, CDSN, MRRF, PPP1R11, KRT28, ESCO2, SLC6A5, SORBS2, FANCL, ZNF677, FBXW10, NPAT, CABS1, MEP1A, ATM, KRTAP17-1, VIM, LRRTM3, ELP4, OR2A1, IST1, EVA1A,
EDA, KRTAP21-3, TEX47, VWA2, SHOC2, RGS21, H2BN1, NEU3, PMFBP1, SNX4, PYDC2, HAO1, CDC42EP3, CCDC192, ADD3, GOLGA8Q, DCD, C8B, CLEC7A, OR4K1, OR4P4, CFHR4, IRAK3, TMPRSS2, CCDC179,
DHRS9, RASSF6, TRIM49C, OCLN, DNASE2B, RPGRIP1L, PCDHA7, SLAMF7, TM9SF4, OR6K6, RGS1, BPIFB6, ALG13, EI24, SLCO1B1, ATP11C, MMP27, MGA, COPS3, TDRD15, FATE1, CLCA4, FGFR4, BLK, DCBLD1,
LURAP1L, FKBP1B, CAPZA2, TRIM40, ARHGAP18, ARTN, RARS1, SEH1L, SMIM17, DEFB119, CCNJ, GABRG1, CASP10, SLC14A2, IFT43, UGT2B10, TXLNB, ARL14EPL, RRH, MAB21L2, CYLD, KIAA0408, CORT, CABLES1, OPN3,
PLN, UTS2, MGAT4C, RXFP3, EVI2B, UBQLNL, WWTR1, NTRK2, MORF4L2, KRTAP6-2, HJV, SPATA31F1, PTHLH, TAS2R7, TMEM252, SIRT2, ZFP14, RAB9A, INPP1, MARCHF2, FPR1, KRTAP15-1, PHACTR1, OR8J1, CCDC172,
PRR27, TRIM13, ZNF624, OR10R2, OR6C2, IL12B, PITX2, LSM8, OR52K1, CHD1L, CRYGS, BRIX1, MARCHF7, HSD17B13, PLSCR5, EVX1, CD40LG, OR6C3, TTLL3, XTBD1, PCDHGA10, TOGARAM2, CHRNA9, LRRC69, AQP9,
DEFB113, UTY, JCHAIN, PTPRU, OR52N5, LIMK1, WASHC3, KLRB1, CNTN1, ZNF300, ERVV-1, H2BK1, WBP2NL, TMEM184C, CCDC149, PAGE5, ANKRD44, BTNL2, HYAL4, OR4N5, CEPT1, VPS13A, CCDC175, ELMOD2, MBNL2,
CTNNBL1, OR5P2, CLDN10, PCDH18, OR8B12, HIGD1B, FABP7, STX19, DISP1, PRAMEF11, PRAMEF6, FRG2C, DCTN3, CACYBP, TAS2R3, COPS7A, FAM47C, TCEAL9, OR4C3, FIBIN, DCAF8L2, SPAG1, NPIPB3, NPIPB4, UBE2E3,
TGM5, DEPTOR, SYK, DTX4, HIF1AN, RTRAF, OR8U3, NCR2, PCDHB6, RBMXL2, PRAMEF17, RPN2, AKAP9, PPP1R3C, KCNK2, RAP1B, PPP1R10, NDUFAF5, DGLUCY, OR10G4, WNT8B, FREM2, OR11H1, SLC9A9, IMPG2,
OR11H12, MTIF2, RCAN3, GKN2, ADIG, GTF2I, UNC93A, ZNF304, PPP1R26, TNFSF13B, CTSK, EVX2, GABRA5, SGCD, MRPL47, NDUFB5, ARHGAP33, ENAM, RSPH10B2, GOLGA8S, GOLGA8F, ALG9, PIAS2, SLC10A5, COQ8A,
ABCA10, ZC3HAV1, ZNF93, TCIM, SERTM2, GLYCTK, DEFB109B, ANKRD42-DT, HBS1L, SDHD, SGCA, TIMM8B, SENP5, SNX7, NYAP2, P2RY6, MGAT4A, HMBS, PCDHGA1, ANKRD30B, OR6C70, TGFBR1, OR5B21, PCK1, VCX3B,
ABCA4, GARIN1B, TMEM273, CYP2C19, KDELR2, LIPJ, CTSS, IL9, TECRL, PFDN4, CFH, FOXR2, VPS35L, OR5D16, DTNA, CFC1, PCDHGA9, UGT3A1, IPCEF1, KCNAB1, TMEM268, PLPPR5, SPINK5, CLEC9A, TDO2,
CD1E, CSAG2, KRT39, ROBO2, CREBRF, SLC25A4, GPC3, FOXG1, KIF20B, KDM3A, OR2B11, OR8D1, OR2T6, TUBD1, OR51T1, DSG1, ZNF543, FAM43B, PPIAL4E, TMEM106B, PNKD, ALDH1L2, GRIK5, TAS2R8, KRTAP3-1,
ST18, SLC16A10, C8A, JPH2, OR6C65, FTCDNL1, OR2T33, SERPINB3, ZNF483, HAS3, RTCA, FGF13, MSTN, ABCA5, LEMD3, KRABD5, TCEAL6, ZWILCH, CCR6, PKD2L2, KIF7, TMPRSS15, TCN1, RNF17, GOLGA6L22,
AGR2, SGK3, GOLGA6L25, RAB6C, DIAPH2, OR10W1, MAGT1, RPL39L, SSU72L3, MEST, C1S, OR52H1, NECTIN3, OLAH, ATP13A3, CTNNB1, ZPBP, IL24, OR2M4, ATP13A5, BMP10, CNGB3, OR51F2, PLEKHG1, GCM1,
SASH3, SPART, TMED6, IFI35, KYAT1, HMGB4, RIPPLY1, FBXO4, IGBP1, FAM47B, ZMAT2, SLC25A30, PCYT1B, MYO16, RPL30, TMPRSS11A, LCA5, GBP2, EIF3E, OR2A42, CHEK2, HHLA1, RUFY1, OR52E4, CFAP206,
LY6S, SRBD1, GANC, ZNF880, LIPM, SULT1C4, TNMD, SEPSECS, LMO7, UTP20, CCDC66, CHGB, TBCE, CASP14, RCAN1, TAS2R13, TMIGD1, MYADML2, PAPPA2, SERPINB11, CDADC1, PLA2G4A, OR5H14, LPL, OR6N1,
PPIAL4A, NFE2L1, SCIMP, DNTT, APH1A, PRRX1, ZEB2, OR6K3, SUCNR1, NRXN1, C1QTNF3, PODXL, OR5M10, EEPD1, CALD1, FGGY, B3GNT6, PNPLA5, SLC1A6, PADI4, CLEC12A, AKAP1, MLANA, CCDC47, MUC13,
DAZL, TAF11L3, BIRC3, ARHGEF7, OR2J2, SAMSN1, CLEC4G, NLGN4Y, COX7C, ZNF710, OR9Q1, ZFY, CDC5L, KRTAP4-5, HOMER2, THAP6, KDM1A, TEX46, IL13RA1, PARPBP, ASB12, TLR8, NUP37, SUPT20HL1, KRTAP19-4,
OR2T5, IGFL4, ANGPTL5, METTL17, VN1R1, PLA2G12B, TIGAR, KRT35, MEP1B, TSPYL6, ATP5PB, RAB14, EHHADH, ZNF596, OR4A16, ABHD14A, OR5K4, OR5W2, MDH1B, FASTKD2, VXN, NOXRED1, PCNP, GAP43, CRYGA,
ADAM21, COX16, SYNJ2BP, SYNJ2BP-COX16, APPL2, SUSD4, PARP8, CAVIN4, NIPA1, CWC27, PLSCR2, FARS2, LYRM4, AUH, PPP2R3A, CFAP91, CTSV, TYW1B, PLAC8L1, ABCA6, RPL36, FAM43A, RD3L, PMCH, RASSF8,
LACC1, ZNF3, SPRR2F, VTI1A, RBP1, DDX3Y, GALNT1, SLC6A7, EPCIP, TRIM59, MKRN2OS, XCL2, AKR1E2, DHDDS, OR5K3, OR5P3, TAS2R40, ASB17, AMOTL1, SACS, SOCS6, ATP6V1C1, CLNK, SPZ1, LMOD1,
CYP4B1, OR2A25, FGA, CHAF1A, GNRH1, CT45A7, CT45A10, KRTAP19-7, IL10RB, CT45A8, NELL2, FUT1, FGF21

Set: MEOX2
mesenchyme homeobox 2. This gene encodes a member of a subfamily of non-clustered, diverged, antennapedia-like homeobox-containing genes. The encoded protein may play a role in the regulation of vertebrate limb myogenesis. Mutations in the related mouse protein may be associated with craniofacial and/or skeletal abnormalities, in addition to neurovascular dysfunction observed in Alzheimer's disease. [provided by RefSeq, Jul 2008] (NCBI Entrez Gene Database, 4223)
Link: https://ncbi.nlm.nih.gov/gene/4223
